Organism: Homo sapiens
Source: Human Phenotype Ontology gene annotations

Genes in whose patients this phenotype was looked for and not seen (1):
- SOX17 (SRY-box transcription factor 17): primary pulmonary hypertension 7 (OMIM:621248, 0/1)

Phenotype: Increased pulmonary capillary wedge pressure
Pulmonary capillary wedge pressure (PCWP) above 15mmHg.
Identifier: HP:0030876
Synonyms: Increased pulmonary arterial wedge pressure; Increased pulmonary artery occlusion pressure
Parent terms: is a Abnormality of pulmonary circulation
